microRNA set: positive regulation of mRNA cleavage (GO:0031439)
Species: Homo sapiens
Database: miEAA, GO Annotations indirect mature

microRNAs (49):
- hsa-miR-4729
- hsa-miR-613
- hsa-miR-548ae-3p
- hsa-miR-3935
- hsa-miR-8084
- hsa-miR-548aq-3p
- hsa-miR-1252-3p
- hsa-miR-548x-3p
- hsa-miR-20a-5p
- hsa-miR-875-3p
- hsa-miR-4698
- hsa-miR-548j-3p
- hsa-miR-27a-3p
- hsa-miR-7852-3p
- hsa-miR-548am-3p
- hsa-miR-5003-3p
- hsa-miR-454-5p
- hsa-miR-6883-3p
- hsa-miR-3161
- hsa-miR-2681-5p
- hsa-miR-1-3p
- hsa-miR-1299
- hsa-miR-376a-2-5p
- hsa-miR-5585-3p
- hsa-miR-577
- hsa-miR-206
- hsa-miR-513a-5p
- hsa-miR-3668
- hsa-miR-27b-3p
- hsa-miR-5582-3p
- hsa-miR-320a-3p
- hsa-miR-627-3p
- hsa-miR-3662
- hsa-miR-8063
- hsa-miR-375-3p
- hsa-miR-548aj-3p
- hsa-miR-205-5p
- hsa-miR-3646
- hsa-miR-140-3p
- hsa-miR-1322
- hsa-miR-3613-3p
- hsa-miR-6868-3p
- hsa-miR-548ah-3p
- hsa-let-7c-5p
- hsa-miR-6128
- hsa-miR-548as-3p
- hsa-miR-607
- hsa-miR-7161-3p
- hsa-miR-1296-5p
